Organism: Mus musculus
Source: MSigDB 2026.2.Mm, Mammalian Phenotype Ontology

Members (17):
- Casp9 (caspase 9)
- Gbx2 (gastrulation brain homeobox 2)
- Gli3 (GLI-Kruppel family member GLI3)
- Hesx1 (homeobox gene expressed in ES cells)
- Hira (histone cell cycle regulator)
- Hsd17b7 (hydroxysteroid (17-beta) dehydrogenase 7)
- Ldb1 (LIM domain binding 1)
- Lmx1b (LIM homeobox transcription factor 1 beta)
- Lrp6 (low density lipoprotein receptor-related protein 6)
- Mid1 (midline 1)
- Otx2 (orthodenticle homeobox 2)
- Pax2 (paired box 2)
- Pibf1 (progesterone immunomodulatory binding factor 1)
- Porcn (porcupine O-acyltransferase)
- Ssbp3 (single-stranded DNA binding protein 3)
- Steep1 (STING1 ER exit protein 1)
- Wnt1 (WNT family member 1)

Gene set: MP_ABNORMAL_MIDBRAIN_HINDBRAIN_BOUNDARY_MORPHOLOGY
any structural anomaly of the midbrain-hindbrain domain of the embryonic brain that is comprised of the mesencephalic vesicle and the first rhombencephalic vesicle at early somitogenesis stages; normally, an organizing center located at the boundary patterns the midbrain and hindbrain primordia of the neural plate
Exact source: MP:0012132
